GO term: peptidyl-lysine demalonylation
Species: Xenopus laevis
Database: Gene Ontology annotations
Description: The process of removing a malonyl group (CO-CH2-CO) from an malonylated lysine residue in a peptide or protein.
Identifier: GO:0036047
Parent terms: is a peptidyl-lysine modification; is a protein demalonylation
Aspect: biological process
Evidence codes: ISS sequence or structural similarity

Genes annotated directly (2):
- sirt5.L (sirtuin 5 L homeolog): acts upstream of or within, ISS
- sirt5.S (sirtuin 5 S homeolog): acts upstream of or within, ISS
